# CEP170

Organism: Homo sapiens
Source: miEAA, NPInter mature

microRNAs (39):
hsa-miR-301a-3p, hsa-miR-483-3p, hsa-miR-130a-3p, hsa-miR-2053, hsa-miR-454-3p, hsa-miR-323b-3p, hsa-miR-148a-3p, hsa-miR-130b-3p, hsa-miR-633, hsa-miR-496, hsa-miR-519b-3p, hsa-miR-1283, hsa-miR-582-3p, hsa-miR-519c-3p, hsa-miR-144-3p, hsa-miR-369-3p, hsa-miR-16-1-3p, hsa-miR-3666, hsa-miR-125b-5p, hsa-miR-337-3p, hsa-miR-374b-3p, hsa-miR-216b-5p, hsa-miR-301b-3p, hsa-miR-19a-3p, hsa-miR-190a-5p,
hsa-miR-519a-3p, hsa-miR-216a-3p, hsa-miR-19b-1-5p, hsa-miR-527, hsa-miR-101-3p, hsa-miR-202-3p, hsa-miR-148b-3p, hsa-miR-518a-3p, hsa-miR-152-3p, hsa-miR-32-3p, hsa-miR-4295, hsa-miR-4279, hsa-miR-545-3p, hsa-miR-190b-5p
